Hartnup disease
Homo sapiens, Alliance of Genome Resources disease annotations

An amino acid metabolic disorder that is caused by abnormalities of the renal tubules and is characterized especially by aminoaciduria involving only monocarboxylic monoamines, a dry red scaly rash, and episodic muscular incoordination due to the effects of the disease on the cerebellum.

Identifier: DOID:1060
Synonyms: aminoaciduria, Hartnup type; deficiency of tryptophan oxygenase; Hartnup disorder; HND; neutral 1 amino acid transport defect; neutral amino acids transport disorder
Parent terms: is a Renal Aminoacidurias; is a Metabolic Brain Diseases, Inborn; is a Amino Acid Transport Disorders, Inborn; is a amino acid metabolic disorder
Evidence codes: IAGP association of genotype and phenotype; IEA electronic annotation

Associated genes (1):
- SLC6A19 (solute carrier family 6 member 19): implicated via orthology, IEA based on Slc6a19 (Mmu) | implicated, IAGP
